microRNA set: GO0005845 mrna cap binding complex
Species: Homo sapiens
Database: miEAA, miRWalk GO mature

microRNAs (41):
hsa-let-7a-5p, hsa-let-7b-5p, hsa-let-7c-5p, hsa-let-7e-5p, hsa-miR-1-3p, hsa-miR-101-3p, hsa-miR-103a-3p, hsa-miR-107, hsa-miR-10a-3p, hsa-miR-124-3p, hsa-miR-129-5p, hsa-miR-141-3p, hsa-miR-145-5p, hsa-miR-155-5p, hsa-miR-16-5p, hsa-miR-181b-5p, hsa-miR-185-5p, hsa-miR-186-5p, hsa-miR-192-5p, hsa-miR-193b-3p, hsa-miR-19b-3p, hsa-miR-21-5p, hsa-miR-215-5p, hsa-miR-221-3p, hsa-miR-24-3p,
hsa-miR-26b-5p, hsa-miR-302b-5p, hsa-miR-30a-5p, hsa-miR-30d-5p, hsa-miR-323a-3p, hsa-miR-331-3p, hsa-miR-34a-5p, hsa-miR-376a-3p, hsa-miR-484, hsa-miR-505-5p, hsa-miR-652-3p, hsa-miR-671-5p, hsa-miR-7-5p, hsa-miR-769-5p, hsa-miR-98-5p, hsa-miR-99a-5p
